PAH (Homo sapiens): relations recorded in curated interaction databases

PAH interacts with BECN1 (IntAct) [PMID 22028648]; CDH1 (BioGRID) [PMID 33260674]; PCBD1 (BioGRID) [PMID 11461190]; QDPR (BioGRID) [PMID 11461190]; RPS24 (BioGRID) [PMID 21988832]; USP19 (BioGRID) [PMID 35449354, 35987969]; USP48 (BioGRID) [PMID 36607699]; ZRANB1 (BioGRID) [PMID 35944360].